Clonidine
Homo sapiens, Enrichr library IDG Drug Targets 2022

Set type: protein targets of a drug or compound
Resource: https://drugcentral.org/

Genes (15):
ADRA1A ADRA1B ADRA1D ADRA2A ADRA2B ADRA2C ADRB1 HCN1 HCN2 HCN4 HTR1A NISCH SLC22A1 SLC22A2 SLC47A1
